Disease: Prostate Cancer, Hereditary, 9
Species: Homo sapiens
Database: Rat Genome Database disease ontology annotations
Identifier: DOID:9003452
Synonyms: HOXB13-RELATED CONDITION; HPC9
Parent terms: is a Familial Prostate Cancer
Evidence codes: EXP inferred from experiment; IAGP association of genotype and phenotype

Genes annotated directly (1):
- HOXB13 (homeobox B13): EXP from CTD; IAGP from ClinVar; IAGP from OMIM; 4 more
